hyaluronic acid binding
Macaca mulatta, Gene Ontology annotations

Binding to hyaluronic acid, a polymer composed of repeating dimeric units of glucuronic acid and N-acetyl glucosamine.

Identifier: GO:0005540
Synonyms: hyaluronan binding
Parent terms: is a carboxylic acid binding
Aspect: molecular function
Evidence codes: IBA biological aspect of ancestor; IEA electronic annotation; ISS sequence or structural similarity

Genes annotated directly (5):
- CD44 (CD44 molecule): enables, IEA; IBA
- HYAL2 (hyaluronidase 2): enables, IEA; ISS
- IMPG2 (interphotoreceptor matrix proteoglycan 2): enables, IBA; IEA
- LAYN (layilin): enables, IBA; IEA
- LYVE1 (lymphatic vessel endothelial hyaluronan receptor 1): enables, IBA; IEA

Genes annotated directly: enables, IEA (17):
- HAPLN4 (hyaluronan and proteoglycan link protein 4)
- HAPLN3 (hyaluronan and proteoglycan link protein 3)
- BCAN (brevican)
- NCAN (neurocan)
- HMMR (hyaluronan mediated motility receptor)
- ITIH2 (inter-alpha-trypsin inhibitor heavy chain 2)
- ITIH1 (inter-alpha-trypsin inhibitor heavy chain 1)
- HAPLN2 (hyaluronan and proteoglycan link protein 2)
- C1QBP (complement C1q binding protein)
- HAPLN1 (hyaluronan and proteoglycan link protein 1)
- ACAN (aggrecan)
- CEMIP (cell migration inducing hyaluronidase 1)
- TNFAIP6 (TNF alpha induced protein 6)
- VCAN (versican)
- STAB2 (stabilin 2)
- STAB1 (stabilin 1)
- SUSD5 (sushi domain containing 5)
